Organism: Homo sapiens
Source: Harmonizome dataset GO Biological Process Annotations 2023
Set type: biological process
Association: gene-biological process associations from curated gene annotations
Measurement: association by literature curation

Genes (8):
- BMP7 (bone morphogenetic protein 7)
- RAC2 (Rac family small GTPase 2)
- CD44 (CD44 molecule (IN blood group))
- SEMA4D (semaphorin 4D)
- S100A9 (S100 calcium binding protein A9)
- JAM2 (junctional adhesion molecule 2)
- IL1B (interleukin 1 beta)
- S100A8 (S100 calcium binding protein A8)

Set: leukocyte aggregation
The adhesion of one leukocyte to one or more other leukocytes via adhesion molecules. (Gene Ontology, GO_0070486)
Link: http://amigo.geneontology.org/amigo/term/GO_0070486
